Organism: Canis lupus familiaris
Source: Gene Ontology annotations
Aspect: molecular function
Evidence codes: IEA electronic annotation

Genes annotated directly (1):
- TMLHE: enables, IEA

GO term: trimethyllysine dioxygenase activity
Catalysis of the reaction: 2-oxoglutarate + N(6),N(6),N(6)-trimethyl-L-lysine + O2 = 3-hydroxy-N(6),N(6),N(6)-trimethyl-L-lysine + CO2 + succinate.
Identifier: GO:0050353
Parent terms: is a 2-oxoglutarate-dependent dioxygenase activity
